60min_BMP4 vs ctrl_hESC (Human) [19664995]
Homo sapiens, Harmonizome dataset SILAC Phosphoproteomics Signatures of Differentially Phosphorylated Proteins for Protein Ligands

Study: PMID:19664995
Set type: ligand (protein) perturbation
Association: protein-ligand (protein) associations by differential phosphorylation of protein following treatment of cells with ligand
Measurement: protein phosphorylation by SILAC

Increased phosphorylation (176):
AAK1 ABLIM1 ADD1 AFDN AGAP3 AHNAK AKAP12 AKIRIN2 AKT1S1 ALKBH5 AMBRA1 ANKIB1 ANKS1A ANKZF1 APPL1 ARHGEF5 ARHGEF6 ATN1 BABAM1 BAG3 BAG4 BAIAP2 BAIAP2L1 BCL9 BCL9L
BRAP C9orf78 CAAP1 CALD1 CCDC180 CCDC8 CDK2 CDR2 CHTF18 CLIP2 CNOT12 CSNK1D CTNNA1 CTTN DCLK1 DNMT3B DPPA4 DUSP19 DUT DYRK1B EEF1D EIF2A EIF4B EIF4G1 EIF4G3
ENAH EPS15L1 ERCC5 FAM117B FAM193A FASN FER1L6 FGD6 FIP1L1 FLII FNBP1 FSD1L G3BP1 GAL GAL3ST2 GATAD2B GLCCI1 GSK3B HEXIM2 HNRNPM HUWE1 JARID2 JUN KIF11 KIF22
KLC1 KLC2 KLC4 LARP7 LIG1 LMNA LSR LTBP3 MACF1 MAP1S MAP4 MAP4K4 MARCKS MCC MED24 MICALL1 MID1 MRTFA MYL9 NAB2 NCOA2 NEDD1 NEDD4L NES NOPCHAP1
NUCKS1 NUFIP2 ORC6 OSBPL10 OTUD4 PAICS PALM2AKAP2 PANK2 PAWR PCM1 PCNP PDLIM1 PDLIM2 PHACTR4 PIAS2 PKM PKN1 PKP3 PLEC PLEKHG2 PLEKHG3 PNKP PTGES3 PXN PYGO2
RASAL2 RAVER1 RBBP8 RBMX RERE RFX7 RIOK1 RNF20 RNPEP RP1 RPLP1 RRBP1 RRM2 RRP1B SACK1D SAMD4A SKIC2 SMARCA4 SMG9 SMN2 SMTN SORBS1 SORBS3 SPP1 SPRY4
SPTBN1 SQSTM1 STK10 STRIP1 STRN3 TBC1D4 TBC1D5 TJAP1 TJP1 TLE1 TLE3 TLE4 TMPO TNIK UBE4B USP24 WASHC2A WASHC2C WDR3 WDR44 WRNIP1 YBX1 ZNF169 ZNF185 ZNF609
ZRANB2

Decreased phosphorylation (99):
ACTA2, ADRM1, AEBP1, ANAPC2, ATXN7L3, BACC1, BCL2L12, BICRA, BRD1, C2CD3, CCDC137, CCDC9, CCNYL1, CDC6, CECR2, CHCHD3, CHD7, CLDN6, CPSF4, CSNK1A1, CSTF2T, CTDSPL2, DBF4, DDI2, DHX29,
DSG2, EIF4G2, EMSY, EP300, ESS2, FBXO28, FSAF1, FUBP1, GOLGA4, GTF3C3, KIAA1958, KMT2D, KRR1, KYAT3, L1TD1, LAS1L, LIN28A, LMNB2, LRCH4, LRWD1, LSM3, MAD1L1, MED30, MEN1, MGA,
MSI1, NCAPD3, NOL6, NONO, NOP56P1, NSMCE3, NSUN5, NUP155, NUP88, PAK1, PAPLN, PIF1, POLR1D, PPRC1, PRDM14, PSMA5, PSMD2, PSPC1, RGPD6, RNF169, SALL2, SAMD1, SCML2, SETDB1, SMAD2,
SMARCA1, SMARCD2, SOX15, SOX2, SP4, STAU2, SURF6, SUZ12, TACC3, TERF1, TERF2IP, TFPT, TOPORS, TP53, TRIM71, TRPT1, TSHZ3, USP7, WTAP, WWP2, ZNF217, ZNF423, ZNF528, ZNF532
